aspirin resistance
Homo sapiens, Harmonizome dataset GAD Gene-Disease Associations

disease cluster belonging to disease group pharmacogenomic (Genetic Association Database)

Set type: disease
Association: gene-disease associations curated from genetic association studies
Measurement: genetic association by data aggregation from genome-wide association and other genetic association studies

Genes (9):
- ACE (angiotensin I converting enzyme)
- APOB (apolipoprotein B)
- F13A1 (coagulation factor XIII A chain)
- F2 (coagulation factor II, thrombin)
- F5 (coagulation factor V)
- FGB (fibrinogen beta chain)
- ITGB3 (integrin subunit beta 3)
- MTHFR (methylenetetrahydrofolate reductase)
- SERPINE1 (serpin family E member 1)
